# paclitaxel

Organism: Homo sapiens
Source: DrugCentral

Targets (21):
- TUBB4A (tubulin beta 4A class IVa): inhibitor; mechanism of action; pEC50 8.05; tumour-associated antigen
- TUBB8 (tubulin beta 8 class VIII): inhibitor; mechanism of action; pEC50 8.05; tumour-associated antigen
- MERTK (MER proto-oncogene, tyrosine kinase): pIC50 5.31; kinase
- TACR2 (tachykinin receptor 2): pKi 5.69; gpcr
- ABCB1 (ATP binding cassette subfamily B member 1): pIC50 5.59; transporter
- CCKAR (cholecystokinin A receptor): pKi 5.643; gpcr
- TUBB6 (tubulin beta 6 class V): inhibitor; mechanism of action; pEC50 8.05; tumour-associated antigen
- ERBB2 (erb-b2 receptor tyrosine kinase 2): pIC50 4.954; kinase
- ABCB11 (ATP binding cassette subfamily B member 11): transporter
- TUBB1 (tubulin beta 1 class VI): inhibitor; mechanism of action; pEC50 8.05; tumour-associated antigen
- OPRD1 (opioid receptor delta 1): pKi 5.829; gpcr
- ABCC10 (ATP binding cassette subfamily C member 10): transporter
- MC5R (melanocortin 5 receptor): pKi 4.794; gpcr
- TUBB4B (tubulin beta 4B class IVb): inhibitor; mechanism of action; pEC50 8.05; tumour-associated antigen
- FYN (FYN proto-oncogene, Src family tyrosine kinase): pIC50 4.621; kinase
- NR1I2 (nuclear receptor subfamily 1 group I member 2): agonist; pEC50 5.3; nuclear hormone receptor
- TUBB3 (tubulin beta 3 class III): pIC50 8.11; structural
- TUBB2B (tubulin beta 2B class IIb): inhibitor; mechanism of action; pEC50 8.05; tumour-associated antigen
- TUBB2A (tubulin beta 2A class IIa): inhibitor; mechanism of action; pEC50 8.05; tumour-associated antigen
- NOD2 (nucleotide binding oligomerization domain containing 2): pIC50 5.1; cytosolic other
- TUBB (tubulin beta class I): inhibitor; pEC50 8.05; structural
